Organism: Homo sapiens
Source: Enrichr library COMPARTMENTS Curated 2025
Set type: proteins located in a subcellular compartment
Resource: https://compartments.jensenlab.org/Search

Genes (10):
- ABHD2 (abhydrolase domain containing 2, acylglycerol lipase)
- ADAM20 (ADAM metallopeptidase domain 20)
- ADAM21 (ADAM metallopeptidase domain 21)
- ADAM29 (ADAM metallopeptidase domain 29)
- ADAM30 (ADAM metallopeptidase domain 30)
- CCR6 (C-C motif chemokine receptor 6)
- EPPIN (epididymal peptidase inhibitor)
- EPPIN-WFDC6 (EPPIN-WFDC6 readthrough)
- LYZL6 (lysozyme like 6)
- PKDREJ (polycystin family receptor for egg jelly)

Gene set: SPERM PLASMA MEMBRANE
